Organism: Mus musculus
Source: Gene Ontology annotations
Aspect: biological process
Evidence codes: IMP mutant phenotype

Genes annotated directly (1):
- Plpp3 (phospholipid phosphatase 3): acts upstream of or within, IMP PMID:21319224

Further genes annotated to more specific terms (2):
- Klf14 (Kruppel-like transcription factor 14)
- Scarb1 (scavenger receptor class B, member 1)

GO term: regulation of sphingolipid mediated signaling pathway
Any process that modulates the frequency, rate or extent of sphingolipid signaling.
Identifier: GO:1902068
Parent terms: is a regulation of signal transduction
Regulates: regulates sphingolipid mediated signaling pathway
Child terms with annotated genes: positive regulation of sphingolipid mediated signaling pathway (2)
